# small fragmented mitochondria present in increased numbers

Organism: Schizosaccharomyces pombe
Source: PomBase single-locus phenotype annotations

A cell phenotype observed in the vegetative growth phase of the life cycle in which  mitochondria are smaller and more numerous than normal. Total mitochondrial volume is usually similar to normal.

Genes whose perturbation gives this phenotype (14):
- ppr10 (protein Ppr10): ppr10::KanMX6 (disruption, Null, microscopy) PMID:27886462
- ppr4 (translation regulator Ppr4): ppr4delta (deletion, microscopy) PMID:27886462
- ppr6 (PPR-repeat protein ppr6): ppr6delta (deletion, microscopy) PMID:27886462
- tea2 (kinesin family plus-end directed microtubule motor Tea2): tea2delta (deletion, microscopy) PMID:30602572
- trz2 (3'-tRNA-processing endonuclease Trz2): trz2+ (wild_type, Overexpression, microscopy) PMID:30393157
- dnm1 (dynamin-related GTPase Dnm1): dnm1+ (wild_type, Overexpression, microscopy) PMID:30602572
- ppr3 (PPR repeat-containing protein Ppr3): ppr3delta (deletion, microscopy) PMID:27886462
- phb2 (prohibitin Phb2): phb2+ (wild_type, Overexpression, microscopy) PMID:30181366
- nda3 (beta-1 tubulin): nda3-KM311 (amino_acid_mutation, Not assayed or wild type, microscopy) PMID:19373772
- msp1 (dynamin family GTPase Msp1): msp1-P300S (amino_acid_mutation, Not assayed or wild type, microscopy) PMID:27664110; msp1-P300S (amino_acid_mutation, Not assayed or wild type, cell growth assay) PMID:30658998; msp1-K276A (amino_acid_mutation, Overexpression, microscopy) PMID:15710398; 4 more
- yta4 (ATPase Msp1): yta4delta (deletion, microscopy) PMID:37590302
- mmb1 (mitochondrial microtubule binder Mmb1): mmb1delta (deletion, microscopy) PMID:30602572
- atg44 (mitofissin Atg44): atg44+ (wild_type, Overexpression, microscopy) PMID:37192628
- bot1 (mitochondrial ribosomal protein subunit S45): bot1+ (wild_type, Knockdown, cell growth assay) PMID:18245278

Identifier: FYPO:0003810
Synonyms: small mitochondria present in increased numbers during vegetative growth
Parent terms: is a small fragmented mitochondria; is a normal mitochondrial volume
